Phenotype: small nasal bone
Species: Mus musculus
Database: Mouse Genome Informatics, Mammalian Phenotype annotations of single-gene genotypes
Description: reduced size of either of two rectangular bone plates forming the bridge of the nose
Identifier: MP:0004470
Synonyms: decreased nasal bone size; reduced nasal bone size
Parent terms: is a abnormal nasal bone morphology
Child terms with annotated genes: nasal bone hypoplasia (4); short nasal bone (41)

Genes whose perturbation gives this phenotype (9):
- Dlx5 (distal-less homeobox 5): Dlx5<tm1Jlr>/Dlx5<tm1Jlr> PMID:10433912; Dlx5<tm1Levi>/Dlx5<tm1Levi> PMID:10433909
- Gja1 (gap junction protein, alpha 1): Gja1<tm1Kdr>/Gja1<tm1Kdr> PMID:11076975
- Gusb (glucuronidase, beta): Gusb<mps>/Gusb<mps> PMID:2495302
- Hcfc1 (host cell factor C1): Hcfc1<em1Poche>/Y PMID:35013307
- Msx1 (msh homeobox 1): Msx1<tm1Rilm>/Msx1<tm1Rilm> PMID:7914451
- Npr2 (natriuretic peptide receptor 2): Npr2<slw>/Npr2<slw> PMID:17728275
- Rogdi (rogdi homolog): Rogdi<tm1.2Ics>/Rogdi<tm1.2Ics> PMID:38172607
- sho (shorthead): sho/sho PMID:13893329
- Tmem107 (transmembrane protein 107): Tmem107<tm1Lex>/Tmem107<tm1Lex> PMID:28954202

Further genes annotated to more specific terms (42):
Hbs1l, Gt(ROSA)26Sor, Fgfr3, Rai1, Ankrd11, Tmem94, Wwp2, Baz1b, Spry2, Dnmt3b, Bey, Runx2, Schip1, Prkra, Fgfr1, Ryk, Gy, Bmp5, Phex, Slc10a7, Mir140, Tmco1, Brd4, Col2a1, Psip1,
Prickle1, Ror2, Tiparp, Tcof1, Fgf9, Bmp4, Hspg2, Sh3pxd2b, Lztr1, Arid5b, Crebbp, Nkd1, Chst11, Ptcra, Prdm16, Alkbh1, Tgif1
